CTD Gene-Chemical Interactions
Organism: Homo sapiens
Source: Harmonizome
Chemical-gene interactions curated from literature

AR, SULT2A1 (2,3-dichlorobiphenyl)
KCNH2 (oligomycin B; An oligomycin that has formula C45H72O12. (Chemical Entities of Biological Interest Ontology, CHEBI_7751))
AKR1B1 (pentanal; A fatty aldehyde composed from five carbons in a straight chain (Chemical Entities of Biological Interest Ontology, CHEBI_84069))
DGAT2, PNLIPRP2 (Monoglycerides)
GCG (gatifloxacin)
CCND1, CDKN1B, SSTR5 (BIM 23206)
GAPDH (3-phosphoglycerate)
ADRB1, ADRB2 (befunolol)
AKT1, CASP3, CCND1, MAPK1, MAPK3, PARP1 (carboxyamido-triazole)
TP53 (Ethylenebis(dithiocarbamates))
ACHE, IL1B, RELA, TNF (timosaponin AIII; A triterpenoid that has formula C39H64O13. (Chemical Entities of Biological Interest Ontology, CHEBI_67888))
CXCL2, TNF (neoechinulin)
AHR, AR (9,10-dimethylanthracene)
EGF (Glutethimide)
MPO (4-aminobenzonitrile)
CYP1A2, CYP2C9, GSTP1, NFE2L2 (Sulfaphenazole; A sulfonamide that is sulfanilamide in which the sulfonamide nitrogen is substituted by a 1-phenyl-1H-pyrazol-5-yl group. It is a selective inhibitor of cytochrome P450 (CYP) 2C9 isozyme, and antibacterial agent. (Chemical Entities of Biological Interest Ontology, CHEBI_77780))
CYP2C9, CYP51A1, MKI67, NR1I3 (cyproconazole; A diastereoisomeric mixture composed of enantiomeric pair (2R,3S)- and (2S,3R)-cyproconazole in ratio 1:1 with the enantiomeric pair (2R,3R)- and (2S,3S)-cyproconazole. (Chemical Entities of Biological Interest Ontology, CHEBI_81758))
MAOA (toloxatone)
CASP3, CASP8, CXCR1, CXCR2 (oleandrin; A steroid saponin that consists of oleandrigenin having a 3-O-methyl-alpha-L-arabino-hexopyranosyl residue attached at position 3. (Chemical Entities of Biological Interest Ontology, CHEBI_59030))
ALB, GSTT1 (1,3-dichloro-1-propene)
AKR1B10 (isocaproaldehyde)
FSHB, GSTA1, GSTP1, LHB (1,2-dibromo-3-chloropropane; An organochlorine compound that has formula C3H5Br2Cl. (Chemical Entities of Biological Interest Ontology, CHEBI_34044))
NFATC3, NPPA, NPPB, NPR1 (HS 142-1)
AHR, CYP1A1, SULT1A1, SULT1A3 (harmol)
ABCB11 (drotaverin)
PANK1, PANK2, PANK3 (pantogab)
AHR, CYP1A1, CYP1A2 (alyssin)
CD38, EDN1, MCOLN1 (NAADP)
LPL, NFE2L2 (ginsenoside 20S-protopanaxatriol)
BCAR1, CDH1, ITGB1, MYH2, MYH9, PTK2 (blebbistatin; A pyrroloquinoline that is 1,2,3,3a-tetrahydro-H-pyrrolo[2,3-b]quinolin-4-one substituted by a hydroxy group at position 3a, a methyl group at position 6 and a phenyl group at position 1. It acts as an inhibitor of ATPase activity of non-muscle myosin II. (Chemical Entities of Biological Interest Ontology, CHEBI_75379))
